Organism: Schizosaccharomyces pombe
Source: PomBase single-locus phenotype annotations

Genes whose perturbation gives this phenotype (1):
- erg6 (sterol 24-C-methyltransferase Erg6): erg6delta (deletion, Substance quantification) PMID:23145048

Phenotype: increased cellular lanosterol level
A cell phenotype observed in the vegetative growth phase of the life cycle in which the amount of lanosterol measured in a cell is higher than normal.
Identifier: FYPO:0002319
Synonyms: increased cellular lanosterol level during vegetative growth
Parent terms: is a increased cellular sterol level
